# profilin binding

Organism: Macaca mulatta
Source: Gene Ontology annotations
Aspect: molecular function
Evidence codes: IBA biological aspect of ancestor; IEA electronic annotation

Binding to profilin, an actin-binding protein that forms a complex with G-actin and prevents it from polymerizing to form F-actin.

Genes annotated directly (3):
- ENAH (ENAH actin regulator): enables, IBA
- EVL (Enah/Vasp-like): enables, IBA
- VASP (vasodilator stimulated phosphoprotein): enables, IEA; IBA

Genes annotated directly: enables, IEA (7):
ACTG1, CTTN, DIAPH1, FMNL1, HTT, PCLO, RHOQ

Identifier: GO:0005522
Parent terms: is a protein binding
